# OPC-14523

Organism: Homo sapiens
Source: DGIdb

Targets (4):
- SIGMAR1 (sigma receptor chaperone 1): TTD, TdgClinicalTrial
- SLC6A4 (solute carrier family 6 member 4): TdgClinicalTrial
- HTR1A (5-hydroxytryptamine receptor 1A): TTD, TdgClinicalTrial
- PGRMC1 (progesterone receptor membrane component 1): TdgClinicalTrial
